microRNA set: SLC6A15
Species: Homo sapiens
Database: miEAA, NPInter mature

microRNAs (2):
- hsa-miR-23a-3p
- hsa-miR-23b-3p
